Organism: Homo sapiens
Source: Enrichr library PanglaoDB Augmented 2021
Set type: marker genes of a cell type
Resource: https://panglaodb.se/

Genes (109):
A1CF, A2M, ABCA8, ADGRG4, ADM, AFP, AGT, ALDOB, ANGPTL2, ANKS4B, ANXA13, APOA4, APOB, BGN, C1S, CADPS, CDH11, CDX1, CFTR, CLCA1, CLRN3, CNTN3, CNTN4, COL14A1, COL1A2,
CRH, DCN, DENND2A, EDNRB, ENPP2, FABP1, FAM13C, FGF1, FGF14, FREM1, FRZB, GABRA2, GIPC2, GJB1, GRIA3, GRIN2A, GUCA2A, GUCA2B, HEPH, HNF4A, HTR4, ITGA1, ITIH5, KALRN, KIAA1755,
LAMA4, LMX1A, LSAMP, LUM, MASP1, MEP1A, MOGAT2, MTTP, MUC17, MYLK, MYOCD, NFASC, NR1H4, NTM, NXPE1, OTC, PCK1, PCSK1, PDE1C, PDE3A, PDGFRA, PHYHIPL, PIEZO2, PLPP3, PPARGC1A,
PROX1, PTPRD, REG4, RGN, RHOJ, RNF186, SCGN, SEC16B, SEMA5A, SEMA6D, SGCD, SGIP1, SI, SLC17A4, SLC17A8, SLC18A1, SLC26A3, SLC2A2, SLC38A11, SLC4A4, SLC51B, SMLR1, SORBS2, SST, SSTR1,
TCF21, THY1, TM4SF5, TM6SF2, TPH1, TREH, TRPA1, TTR, UGT2A3

Gene list: Enterochromaffin Cells
